Organism: Mus musculus
Source: MSigDB 2026.2.Mm, GO biological process

Members (31):
Abi3, Abi3bp, Caskin1, Cbln1, Cdkl5, Clstn3, Cript, Dlg4, Fgfr1, Grid2, Il1rap, Iqsec2, Lats1, Lrfn1, Lrfn4, Lrrc4b, Lrrc4c, Lrrtm1, Lrrtm2, Nlgn1, Nrxn1, Prickle1, Prickle2, Ptk2b, Ptpn13,
Ptprd, Ptprs, Sema4a, Sipa1l1, Vstm5, Wnt7a

Gene set: GOBP_REGULATION_OF_EXCITATORY_SYNAPSE_ASSEMBLY
regulation of excitatory synapse assembly
Exact source: GO:1904889
